Organism: Sus scrofa
Source: Gene Ontology annotations
Aspect: molecular function
Evidence codes: IBA biological aspect of ancestor; IEA electronic annotation; ISS sequence or structural similarity

Genes annotated directly (2):
- CFTR (CF transmembrane conductance regulator): enables, IEA; ISS
- SLC26A10 (solute carrier family 26 member 10): enables, IBA

Genes annotated directly: enables, IEA (15):
- CLCN3 (chloride voltage-gated channel 3)
- SLC26A3 (solute carrier family 26 member 3)
- SLC26A1 (solute carrier family 26 member 1)
- SLC1A1 (solute carrier family 1 member 1)
- SLC4A1 (solute carrier family 4 member 1)
- CLCN1 (chloride voltage-gated channel 1)
- SLC4A8 (solute carrier family 4 member 8)
- CLCN6 (chloride voltage-gated channel 6)
- CLCN5 (chloride voltage-gated channel 5)
- UCP2 (uncoupling protein 2)
- SLC12A5 (solute carrier family 12 member 5)
- CLCN4 (chloride voltage-gated channel 4)
- CLCNK (chloride voltage-gated channel K)
- CLCN2 (chloride voltage-gated channel 2)
- CLCN7 (chloride voltage-gated channel 7)

Further genes annotated to more specific terms (78):
ANO10, ANO5, ANO8, BEST1, BEST2, BEST3, BEST4, BSND, CLCA1, CLCA2, CLCA4, CLCC1, CLIC2, CLIC3, CLIC4, CLIC6, GABRA1, GABRA3, GABRA5, GABRB1, GABRB2, GABRB3, GABRE, GABRG2, GABRP,
GABRQ, GABRR1, GABRR2, GABRR3, GLRA1, GLRA2, GLRA3, GLRB, LOC100152536, LOC100512780, LOC100518860, LOC100525376, LOC102167784, LOC106505329, LOC110255845, OCA2, SLC12A1, SLC12A2, SLC12A3, SLC12A4, SLC12A6, SLC12A7, SLC12A8, SLC12A9, SLC18A1,
SLC18A2, SLC1A4, SLC26A11, SLC26A2, SLC26A4, SLC26A5, SLC26A6, SLC26A7, SLC26A8, SLC26A9, SLC4A10, SLC4A2, SLC4A3, SLC4A9, SLC6A1, SLC6A11, SLC6A12, SLC6A13, SLC6A2, SLC6A3, SLC6A4, SLC6A6, SLC6A8, TMC4, TTYH1,
TTYH2, TTYH3, VWF

GO term: chloride transmembrane transporter activity
Enables the transfer of chloride ions from one side of a membrane to the other.
Identifier: GO:0015108
Synonyms: chloride ion transmembrane transporter activity
Parent terms: is a monoatomic anion transmembrane transporter activity
Child terms with annotated genes: chloride channel activity (60); chloride:monoatomic cation symporter activity (20); chloride:proton antiporter activity (2); chloride:bicarbonate antiporter activity (16); sulfate:chloride antiporter activity (1)
